# MP:0009238 coiled sperm flagellum

Organism: Mus musculus
Source: Enrichr library MGI Mammalian Phenotype 2017
Set type: genes associated with a phenotype

Genes (15):
Ahr, Baz1a, Best1, Egr4, Foxn1, Gopc, Ing2, Krt19, Odf1, Pla2g3, Pms2, Prss21, Rxrb, Tnp1, Ttll5
